Organism: Rattus norvegicus
Source: Rat Genome Database disease ontology annotations
Evidence codes: ISO sequence orthology; ISS sequence or structural similarity

Genes annotated directly (1):
- Avpr2 (arginine vasopressin receptor 2): ISO from OMIM; ISO from ClinVar PMID:10477148; ISS from MouseDO

Disease: X-linked nephrogenic diabetes insipidus
A nephrogenic diabetes insipidus that is characterized by the inability of the renal collecting ducts to absorb water in response to antidiuretic hormone and that has material basis in a mutation in the gene encoding the vasopressin V2 receptor (AVPR2) on chromosome Xq28.
Identifier: DOID:0081060
Synonyms: NDI1; Nephrogenic Diabetes Insipidus 1; nephrogenic diabetes insipidus type 1; nephrogenic diabetes insipidus, type I; X-linked nephrogenic diabetes insipidus 1; XNDI
Parent terms: is a X-linked recessive disease; is a nephrogenic diabetes insipidus
